# presumptive sinus venosus

Organism: Danio rerio
Source: ZFIN single-gene phenotypes, by affected structure or process
Aspect: zebrafish anatomy

Portion of tissue that is part of the heart tube and will become the sinus venosus.

Genes whose perturbation gives this phenotype (1):
- isl1a (ISL LIM homeobox 1a): (cardiac muscle cell absent) isl1a<sa29/sa29>; s883Tg ZDB-PUB-170121-4

Identifier: ZFA:0001722
Parent terms: is a anatomical entity; is a portion of tissue; part of heart tube
